# positive regulation of bicellular tight junction assembly

Organism: Homo sapiens
Source: Gene Ontology annotations
Aspect: biological process
Evidence codes: IDA direct assay; IEA electronic annotation; IGI genetic interaction; IMP mutant phenotype; ISS sequence or structural similarity

Any process that activates or increases the frequency, rate or extent of tight junction assembly.

Genes annotated directly (10):
- NPHP4 (nephrocystin 4): involved in, IMP PMID:19755384
- RAC1 (Rac family small GTPase 1): involved in, IMP PMID:22796473
- CLDN5 (claudin 5): involved in, IMP (occurs in retinal blood vessel endothelial cell; occurs in retinal pigment epithelial cell) PMID:25323998
- IL17A (interleukin 17A): involved in, IEA
- EPHA2 (EPH receptor A2): involved in, IMP (occurs in epidermal cell) PMID:27815408
- NPHP1 (nephrocystin 1): involved in, IMP PMID:19755384
- CLDN1 (claudin 1): involved in, IEA
- ACVRL1 (activin A receptor like type 1): involved in, IGI with GDF2 (occurs in colon epithelial cell) PMID:32561494
- DSG3 (desmoglein 3): involved in, ISS
- GDF2 (growth differentiation factor 2): involved in, IDA (occurs in colon epithelial cell) PMID:32561494

Identifier: GO:1903348
Synonyms: positive regulation of tight junction formation; up regulation of tight junction assembly; up regulation of tight junction formation; up-regulation of tight junction assembly; up-regulation of tight junction formation; upregulation of tight junction assembly
Parent terms: is a positive regulation of cell junction assembly; is a regulation of bicellular tight junction assembly
Regulates: positively regulates bicellular tight junction assembly
